Gene list: Muscle-fast muscle cell
Species: Homo sapiens
Database: Harmonizome dataset Tabula Sapiens Gene-Cell Associations
Description: fast muscle cell from muscle associated with CL_0000190 (Tabula Sapiens)
Set type: cell type
Association: gene-cell type associations by differential expression of gene across cell types
Measurement: gene expression by RNA-seq

Genes (100):
- TNNC2 (troponin C2, fast skeletal type)
- PPP1R27 (protein phosphatase 1 regulatory subunit 27)
- RPL3L (ribosomal protein L3 like)
- MYBPC2 (myosin binding protein C2)
- TNNI2 (troponin I2, fast skeletal type)
- XIRP2 (xin actin binding repeat containing 2)
- ANKRD2 (ankyrin repeat domain 2)
- MYOZ1 (myozenin 1)
- SLN (sarcolipin)
- TNNT3 (troponin T3, fast skeletal type)
- IDI2 (isopentenyl-diphosphate delta isomerase 2)
- ANKRD23 (ankyrin repeat domain 23)
- MYH1 (myosin heavy chain 1)
- KLHL40 (kelch like family member 40)
- UCP3 (uncoupling protein 3)
- ATP2A1 (ATPase sarcoplasmic/endoplasmic reticulum Ca2+ transporting 1)
- CIMIP2B (ciliary microtubule inner protein 2B)
- ART3 (ADP-ribosyltransferase 3 (inactive))
- NEB (nebulin)
- LMOD3 (leiomodin 3)
- MYLK2 (myosin light chain kinase 2)
- MYL1 (myosin light chain 1)
- SCN1B (sodium voltage-gated channel beta subunit 1)
- TMOD4 (tropomodulin 4)
- MYBPC1 (myosin binding protein C1)
- KLHL41 (kelch like family member 41)
- CACNB1 (calcium voltage-gated channel auxiliary subunit beta 1)
- CKM (creatine kinase, M-type)
- TCAP (titin-cap)
- CACNA1S (calcium voltage-gated channel subunit alpha1 S)
- CACNG1 (calcium voltage-gated channel auxiliary subunit gamma 1)
- COX6A2 (cytochrome c oxidase subunit 6A2)
- DDIT4L (DNA damage inducible transcript 4 like)
- PRKAG3 (protein kinase AMP-activated non-catalytic subunit gamma 3)
- DES (desmin)
- STAC3 (SH3 and cysteine rich domain 3)
- DUSP13B (dual specificity phosphatase 13B)
- MYOG (myogenin)
- CHRNG (cholinergic receptor nicotinic gamma subunit)
- RBFOX1 (RNA binding fox-1 homolog 1)
- CMYA5 (cardiomyopathy associated 5)
- MYF6 (myogenic factor 6)
- COX7A1 (cytochrome c oxidase subunit 7A1)
- JSRP1 (junctional sarcoplasmic reticulum protein 1)
- PDLIM3 (PDZ and LIM domain 3)
- MYOT (myotilin)
- CA3 (carbonic anhydrase 3)
- MB (myoglobin)
- SRPK3 (SRSF protein kinase 3)
- ARPP21 (cAMP regulated phosphoprotein 21)
- IP6K3 (inositol hexakisphosphate kinase 3)
- ENO3 (enolase 3)
- PYGM (glycogen phosphorylase, muscle associated)
- ABRA (actin binding Rho activating protein)
- TRIM63 (tripartite motif containing 63)
- CAV3 (caveolin 3)
- PGPEP1L (pyroglutamyl-peptidase I like)
- CKMT2 (creatine kinase, mitochondrial 2)
- MYPN (myopalladin)
- MSS51 (MSS51 mitochondrial translational activator)
- ABLIM2 (actin binding LIM protein family member 2)
- SPTB (spectrin beta, erythrocytic)
- RYR1 (ryanodine receptor 1)
- PGAM2 (phosphoglycerate mutase 2)
- VGLL2 (vestigial like family member 2)
- PFKM (phosphofructokinase, muscle)
- YBX3 (Y-box binding protein 3)
- CASQ1 (calsequestrin 1)
- SMTNL1 (smoothelin like 1)
- ANK1 (ankyrin 1)
- RAPSN (receptor associated protein of the synapse)
- USP6 (ubiquitin specific peptidase 6)
- GMPR (guanosine monophosphate reductase)
- BIN1 (bridging integrator 1)
- LRRC39 (leucine rich repeat containing 39)
- TXLNB (taxilin beta)
- TRIM54 (tripartite motif containing 54)
- TRIM72 (tripartite motif containing 72)
- ATP1A2 (ATPase Na+/K+ transporting subunit alpha 2)
- SLC25A4 (solute carrier family 25 member 4)
- NTSR2 (neurotensin receptor 2)
- EEF1A2 (eukaryotic translation elongation factor 1 alpha 2)
- OSBPL6 (oxysterol binding protein like 6)
- PKIA (cAMP-dependent protein kinase inhibitor alpha)
- TMEM233 (transmembrane protein 233)
- TTN (titin)
- ASB11 (ankyrin repeat and SOCS box containing 11)
- FITM1 (fat storage inducing transmembrane protein 1)
- MRLN (myoregulin)
- NMRK2 (nicotinamide riboside kinase 2)
- ADPRHL1 (ADP-ribosylhydrolase like 1)
- KLHL30 (kelch like family member 30)
- ACTA1 (actin alpha 1, skeletal muscle)
- TMEM38A (transmembrane protein 38A)
- JPH1 (junctophilin 1)
- TMEM52 (transmembrane protein 52)
- TMOD1 (tropomodulin 1)
- MYBPH (myosin binding protein H)
- CFL2 (cofilin 2)
- PROB1 (proline rich basic protein 1)
